Organism: Arabidopsis thaliana
Source: UniBind robust binding sites (part 2 of 2)
Method: ChIP-seq peaks with a well-placed motif match, within 1000 bases of a transcription start site

Genes with a site, most supported first, continued:
AT1G09057, AT1G69450, AT1G69460, AT1G69470, AT1G69480, EXPA1, AT1G69800, NRT1:2, PP2A, AT1G70200, AT1G70640, TIFY7, AT1G70949, AT1G70950, AT1G71000, MIR858a, AT1G71015, CSN5B, AT1G71350, U5.12, AGL12, AT1G71695, PAB5, AT1G71840, SUC5,
AT1G72020, AT1G72030, dNK, TFIIIA, AT1G72190, AT1G72200, PSY1R, AT1G72500, AT1G72510, AT1G72600, HTH, AT1G09363, AT1G73020, VPS46.2, AT1G73050, LPA3, PEPR1, AT1G73120, AT1G73130, CLE1, AT1G73170, AT1G73210, KTI1, NUDT21, AT1G73600,
MPK15, AT1G73740, SARD1, AT1G73860, MYB122, HSP101, AT1G74320, AT1G74370, XXT5, MYB31, EDS16, CPK30, AT1G74770, AT1G74780, AT1G74800, PTAC2, AT1G74860, NdhO, AT1G74929, ORA47, AT1G75090, AT1G75360, AT1G75370, AT1G09557, CKX5,
AT1G75460, AT1G75490, SRS5, AT1G75590, AT1G09577, CLV1, AT1G76120, AMY2, AT1G76380, PUB43, AT1G76670, AT1G09653, AT1G76728, AT1G76878, GT2, AT1G76970, AT1G09697, ADH1, AT1G77200, AT1G77290, CYCA1;2, AT1G77480, TAPX, AT1G77500, AT1G77765,
SULTR1;2, AT1G78020, AT1G78140, AT1G78150, AT1G09793, AT1G78230, AT1G09803, GRF2, NCED9, SPS1, LZF1, MSL6, AT1G78790, AT1G78850, BRG2, MST1, ECT8, EMB1135, CYP79C1, AT1G79510, AT1G79780, TMM, CBSX4, PP2-B11, AT1G80120,
AT1G80360, PTAC17, AT1G80530, AT1G80610, AT1G80620, J8, AT2G01275, MEE65, PIN4, AT2G01422, AT2G04015, AT2G01600, WOL, PQL3, AT2G01920, TET14, AT2G02060, TOM3, PP2-B10, AT2G02370, HB21, AT2G04335, AT2G03040, SPP, AT2G03280,
AT2G03290, AT2G03470, QUL2, MGT3, AT2G03630, AT2G04535, NMD3, AT2G03823, AT2G03980, AT2G04100, IBR5, AT2G05160, AT2G05920, AT2G06025, XTH4, AT2G07000, CAS1, AT2G05095, AT2G05125, AT2G12400, AGT, CALS5, ALDH6B2, AT2G14255, VSR3,
AT2G14765, AT2G14878, AT2G06315, AT2G06345, FUT10, UGT73B5, LCR10, AT2G15695, AT2G15950, AT2G15960, AT2G16230, AT2G16240, AT2G16245, AT2G06615, AT2G16340, AT2G16365, BLH7, MYB7, UBC23, AT2G17500, AT2G17590, AT2G17680, STY8, TAF14, AT2G18193,
AT2G18340, AT2G18540, AT2G18670, AT2G18680, AT2G18735, AT2G18740, AT2G18780, AT2G18860, AT2G18940, HPT1, AT2G18969, AT2G19180, AT2G19400, AT2G19802, MUR3, GRP2B, XK-1, AT2G21380, AT2G21430, APL4, AT2G21820, AT2G21830, SEP2, AT2G21980, AT2G22080,
TPPE, AT2G22426, AT2G22760, NAI1, bZIP6, AT2G22900, NAGS1, AT2G22930, XLG1, MES3, AT2G23910, ENODL11, AT2G24020, AT2G24130, AT2G24410, AT2G24420, AT2G24440, AT2G24625, SDF2, CYP82F1, AT2G25430, AT2G25450, AT2G25460, AT2G25520, AT2G25530,
DBP1, AT2G25625, AT2G25730, ftsh4, HSFA2, AT2G26190, AT2G26200, AT2G26515, CYCB1;4, ABCG32, LCR9, AAO3, AT2G27180, NTL8, AT2G27310, CYP94C1, AT2G28130, AT2G08255, NCRK, AT2G08260, CNGC15, BGAL8, ALB3, AT2G28940, AT2G29070,
SMO2-2, GSTU5, AT2G29452, GSTU1, AT2G29500, AT2G29510, AT2G29605, AT2G29735, UGT71C2, UGT71C1, UBA1, AT2G30115, SIP4, AT2G30362, AT2G30560, LGT5, AT2G30600, AT2G30945, AT2G31005, AT2G31010, TCP10, MYB14, GLX2-5, MRL7-L, AT2G31850,
AT2G31940, PUR ALPHA-1, AT2G32090, HDG3, MAPKKK17, AT2G08535, RLP22, ATP3, RLP26, AT2G08560, AT2G33280, AT2G08570, PDLP3, RD20, AT2G33630, AT2G33640, PHO2, AT2G33830, AT2G34160, AT2G34250, JAZ7, AT2G34610, AT2G34620, PID, AT2G34810,
WRKY35, AT2G08700, AT2G08705, EDA18, AT2G34985, AT2G34990, AT2G08710, AT2G35170, LEA18, AT2G35343, AT2G35345, FEI2, AT2G35840, FLA16, EDA12, LOG2, OFP15, AT2G36200, TRM27, AT2G36500, LOS2, AT2G36540, AT2G36630, AT2G36670, GSL8,
AT2G36860, AT2G36895, AT2G08845, TKI1, TRFL8, AT2G37130, AT2G37220, UMAMIT13, FHY1, AT2G37880, AT2G08900, AT2G08905, AT2G08910, AT2G08915, SOUL-1, AT2G37980, AT2G38410, AT2G38420, CIPK22, LP1, AT2G38550, GAUT7, AT2G38660, ANNAT4, AT2G38905,
AT2G08990, AT2G39170, AT2G39240, ABCG1, AT2G39420, AT2G39518, ACR9, BIK1, AT2G09060, AT2G09065, AT2G39865, AT2G39870, COI1, AT2G09095, HSPRO2, RHC1A, BHLH100, AT2G41380, AT2G09260, AT2G09265, AT2G09270, AT2G41410, AT2G41475, GPT, ACA4,
AT2G41670, PGAZAT, AT2G42140, AT2G09355, AT2G09360, BZIP34, CSY3, PDF1, AT2G42865, AT2G09405, PAR1, MPK20, AT2G42955, AT2G42970, AT2G42975, AT2G43500, SSI2, UGT74F2, ARL, EML4, AT2G44581, AT2G44600, RAB6A, MTACP-1, AT2G09535,
AT2G44660, DAD1, AT2G45023, AT2G45030, ATG8E, AT2G45290, AT2G09605, AT2G45360, LBD18, AUR3, AT2G45590, AT2G45610, AT2G45730, PEX11D, BAP2, TRM13, AT2G09675, ATI1, AT2G45990, AT2G46060, ARF11, RS31a, AT2G46620, PSI-P, AT2G46930,
AT2G46940, AT2G09770, ASY3, AT2G46995, MIR408, GolS1, UPB1, AT2G47350, AT2G47390, CP12-1, MYB12, AT2G09915, MHX, ALG3, TSPO, AT2G47780, AT2G47870, AT2G48000, RKF3, AT2G48020, AT3G01060, ENODL16, KIN10, AT3G01190, AT3G01202,
VMA10, AT3G01400, AT3G01490, AT3G01516, AT3G01580, AT3G01590, RGLG1, AT3G01740, AT3G01055, AT3G01820, AT3G01830, CYP94B2, AT3G02010, AT3G01075, AT3G02120, RGP1, COL2, AT3G02390, AT3G02400, ICME-LIKE2, SAMDC, AT3G02480, GRF7, RAD23C, AT3G02750,
SKOR, AT3G03160, AT3G03230, AT3G03272, AT3G03280, AT3G03341, AT3G03350, RGL2, AT3G03550, AT3G03620, UNE7, AT3G03770, SYP131, AT3G03990, AT3G04000, NAC048, DAN1, AT3G01555, NHX2, AT3G05170, ATL6, AT3G05500, CPA, U1.7, NF-YA2,
AT3G05746, TRM6, AT3G01765, AT3G01775, AT3G05860, APC11, RCI2B, AT3G05980, AT3G06280, AT3G01865, ACLB-1, AT3G66652, AGL91, AT3G01895, AT3G06780, SGT, AT3G07025, AT3G07255, AT3G07260, AT3G07310, p24beta2, Hsp89.1, AT3G07940, AT3G08530, KOB1,
AT3G08630, AT3G08636, AT3G08640, AT3G08670, AT3G08890, LHCB4.2, AT3G08960, ATERDJ3A, AT3G09000, PYK10, EXO70H3, AT3G09595, RVE8, APX2, ADK1, RABC2b, AT3G02295, AT3G10210, EMB2804, AT3G10260, AT3G10290, AT3G10300, PAL4, AT3G10720, AT3G10815,
AT3G10820, AT3G10915, MSD1, AT3G11320, PP2CA, AT3G11560, DGD1, FLA18, AT3G11780, AT3G11800, AT3G12000, AT3G12010, FAD2, CYSB, AT3G12502, HCHIB, emb2742, AT3G12835, AT3G12970, AT3G12977, AT3G13040, AT3G13130, AT3G02685, DIN4, AT3G13510,
LDL2, RHD3, AT3G13880, MYB26, AT3G13940, AT3G02805, AT3G02815, AT3G13980, AT3G14067, CAX9, HAOX2, AT3G14160, ASIL2, GLIP4, AT3G14240, AT3G14320, AT3G14330, AT3G14340, AT3G14360, AT3G14380, NCED3, GGPS3, AT3G14560, CYP72A15, AT3G14840,
HEME1, DJ1A, AT3G15115, CUC1, AT3G03035, AT3G03045, AT3G15250, AT3G15251, AT3G03075, SPL5, AT3G15280, AT3G15290, AT3G15350, AT3G15351, AT3G15356, AT3G15534, IAA19, UVR3, AT3G15635, AT3G15670, AT3G15810, NAI2, AT3G15980, PSAH-1, AT3G16160,
AAE13, AT3G16210, JAL31, AT3G16510, AT3G16800, AT3G16840, AAE7, AT3G16940, AT3G16990, UBC32, AT3G17520, AT3G17530, JAZ3, AT3G17920, AT3G18060, AT3G18360, AT3G18362, AT3G03675, ATSYTF, AT3G03705, AT3G03725, AT3G03735, WNK6, AT3G18773, LPAT5,
AT3G18860, AT3G18915, MEF20, ETP1, AT3G19100, AT3G19274, AT3G03815, ABF4, PUT5, AT3G19560, AT3G19595, AT3G03875, AT3G19690, AT3G19970, CYP705A22, CPK9, AT3G20620, AT3G20710, AT3G20720, AT3G20820, 4CL5, AT3G21465, AT3G21620, UGT71B6, AT3G21781,
AT3G22100, AT3G22270, AOX1A, AT3G22600, AT3G22620, AT3G22670, ELIP1, AT3G22845, DMC1, AT3G22910, IAA2, AT3G23080, ESE1, TDR1, AT3G23300, AT3G23480, AT3G23530, AT3G04505, DVL21, AT3G04595, GAE6, BAM1, BLI, HSP60, AT3G24093,
AT3G24100, AT3G24190, VRN5, AT3G24490, ALDH2C4, HSFC1, AT3G04785, AT3G24670, AT3G04815, AT3G24780, AT3G24929, FaTA, AGC2-1, ABCG21, AT3G26000, AT3G04975, AT3G04995, AT3G26135, CYP71B26, AT3G26395, EIF4B1, AT3G05045, AT3G26580, AT3G26612, ICE1,
AT3G26890, SKL1, AT3G26910, DRB3, AT3G26935, YSL6, GTE8, AT3G27360, SDH2-1, AT3G27410, AT3G27415, SGF29a, AT3G27470, AT3G27600, AT3G27880, SWEET4, TBL22, AT3G28430, AT3G29075, P1R3, AT3G29637, AT3G29638, MYB121, AT3G06045, AT3G30300,
AT3G30305, AT3G30460, AT3G43110, TES, NEK6, KP1, AT3G44753, AT3G44950, AT3G45230, AT3G45638, MPK3, AT3G45730, HERK1, ACT12, RDUF1, AT3G46720, PHT4;3, ftsh7, G3Pp1, PEX11B, AT3G07765, LHCA4, AT3G47965, AT3G48115, AT3G48120,
LCR48, WNK3, CEP3, AT3G07945, AT3G48390, AT3G48440, AT3G48515, AT3G48570, AT3G48820, AT3G48830, AT3G48980, AAE3, AT3G49070, AT3G49220, AT3G49270, ATG13, AT3G49650, BCAT3, bZIP5, PSK4, MYB77, CYCD3;3, HEC2, AT3G50400, AT3G08115,
KRP2, AT3G50845, AT3G50850, AT3G50860, AT3G50910, XERO1, AT3G51230, F3H, AT3G08190, AT3G51360, AT3G51370, AT3G51500, AT3G51510, AT3G51530, AT3G51540, AT3G51730, ATG2, EM1, CAX3, CAM9, AT3G51930, AT3G08215, BZIP24, ASAT1, NRPB11,
AT3G52100, AT3G52110, GR1, AT3G52350, AT3G52360, AT3G52526, PAP20, AT3G52830, AT3G52990, AT3G53040, AT3G53380, AT3G53390, AT3G53400, AT3G53470, TRM19, RBL4, TRFL4, Fes1B, AT3G08390, AT3G08395, AT3G54440, AT3G08405, AT3G54500, AT3G54510, PHT1;7,
CDT1B, AT3G54740, AT3G08415, AT3G54760, AT3G54880, PDIL1-3, ABCG16, AT3G08455, AT3G08465, AT3G55780, AT3G55795, SBPASE, FER3, AT3G56210, AT3G56260, AT3G56270, HIT3, UMAMIT10, AT3G08785, PSRP5, AT3G56920, AT3G57010, AT3G57020, CBL, AT3G57380,
AT3G08905, SIP2, AT3G08965, AT3G57790, AT3G57890, AT3G58035, SINAT2, AT3G58060, AT3G58440, AT3G58450, AT3G09135, AT3G58540, GAUT15, AT3G58795, AT3G59210, AT3G59440, SAC9, AT3G59780, LETM1, AT3G59940, AT3G09355, AT3G60110, DL1E, AT3G60200, ATG8G,
AHL18, AT3G09495, FLA10, AT3G60910, AT3G60966, AT3G60980, PP2-A13, LCR52, AT3G61260, AT3G61410, LHCA2, AT3G61560, RRP41, CRF6, AT3G61680, AT3G61690, AT3G61800, AT3G61960, AT3G62070, IAA30, AT3G62380, AT3G62430, SAF1, AT3G62450, AT3G09795,
AT3G62580, ATERDJ3B, AT3G09825, AT3G09835, AT3G62615, AT3G62695, AT3G62735, BGLU7, AT3G09875, AT3G62940, AT3G62970, TIR1, OEP6, FAP1, AT3G09935, BIL4, AT3G63340, AT-HSFA7B, TRM5, AT3G63460, scpl40, TTA2, AT3G63510, AT4G03535, AT4G03545,
BAM2, AT4G00530, CRK41, AT4G00990, AT4G03805, AT4G03815, PYL7, AT4G03845, TROL, GBF2, AT4G01130, AT4G01150, AT4G01240, AT4G01400, AT4G01410, NTM1, AT4G01760, KCO5, AT4G01860, AT4G01865, AT4G01930, AT4G01935, AT4G02120, SUS3, XT2,
NET1C, EMB3129, AT4G03030, AT4G03100, RMA1, PUX4, RbcX1, ATPC1, CLS, GSL1, PSBQ-2, UBQ10, AT4G06534, RAP2.9, AT4G07965, AT4G07995, AT4G05695, AT4G09060, AT4G09500, AT4G09630, TT8, CYTC-2, AT4G10360, CID12, AT4G11350,
RHA1A, AT4G11800, MIR8172, AGL14, AT4G12070, AT4G12115, AT4G05965, AT4G12130, CYP706A4, AT4G12340, AT4G12530, AT4G12690, AT4G13010, AT4G13160, SUVH9, MYB79, AT4G13495, GR-RBP2, HOG1, AT4G13990, AT4G14000, SBP1, AT4G14290, AT4G14300, AT4G14530,
NF-YB3, IAA14, AT4G14620, AT4G14720, AT4G14930, AT4G15070, AT4G15075, ABCG42, AT4G15470, PPDK, DI21, AT4G16050, AT4G16155, ATOEP16-2, AT4G16180, AT4G16190, OPT3, AT4G16490, ATG8F, AT4G16560, AT4G16980, AT4G16983, AT4G17420, RAB1C, AT4G17540,
G3Pp4, AT4G17560, AT4G17610, AT4G17612, CBL1, AGD8, UBP20, WRKY28, AT4G18230, SS4, AT4G18340, AT4G18810, AT4G18815, AT4G18950, AtS40-3, AT4G19110, AT4G19130, AT4G19140, AT4G19200, AT4G06895, AT4G19440, AT4G19450, AT4G19570, AT4G06935, EMB1895,
AT4G20735, AT4G21010, AT4G21020, AT4G21060, ATK1, PSBQA, AT4G06995, AT4G21310, HSA32, B120, ENDO5, AT4G21740, AT4G21910, WRKY31, SRF8, KT2/3, AT4G22240, AT4G22290, APT3, AT4G22610, MYB85, CYP706A1, AT4G22730, ACR7, LDOX,
PGR5-LIKE A, NYE1, PYR4, TRM11, AT4G07110, AT4G23490, AT4G23880, AT4G23910, NLP7, AT4G07235, AT4G07240, SHD, AT4G24760, AT4G07285, AT4G24805, LAF1, ACYB-2, AT4G25580, AT4G25800, AT4G26010, BGAL12, VTC2, MAPKKK16, AT4G26940, BBX28,
AT4G27350, AT4G27360, PORB, AT4G07845, PPI1, AT4G07865, AT4G27510, ENODL2, AT4G27530, PRA1.H, TPS4, AT4G27560, AT4G27565, AT4G27720, AT4G28085, AT4G28088, DGK6, RMA2, AT4G28330, AT4G28440, HAE, RIC7, MRL7, PSAE-1, AT4G28755,
AT4G29103, PFK1, VPS15, AT4G29440, PAO5, AT4G29960, AT4G30180, AT4G30350, AT4G30490, AT4G30780, AT4G31115, CYP83B1, AT4G31510, WRKY11, AT4G31830, ENODL15, AT4G08585, AT4G08595, AT4G31960, AT4G32140, AT4G32290, AT4G32610, AT4G32620, AT4G32765, VTE1,
AT4G32870, GAMMA-VPE, GLDP1, AT4G08775, FAB1A, AT4G08815, AT4G33660, AT4G33666, AT4G33910, AT4G33920, AT4G33980, MBR2, UGT73B1, AT4G34140, SEP1, HDR, AT4G34360, AT4G08985, RRTF1, AT4G34450, AT4G34480, CAP1, AT4G34630, SQS1, SQS2,
AT4G34800, A/N-InvB, AT4G35080, AT4G09065, CAT2, AT4G09075, AT4G09085, AT4G35110, AT4G09125, LOG5, AT4G09155, NTL9, AT4G09235, AT4G35670, PLDDELTA, AT4G35840, FBS4, CSDP1, AT4G36032, GATA7, AT4G36520, PMT6, AT4G36700, HB40, AT4G36770,
AT4G36850, IRX14, AT4G09405, LEJ2, AT4G09415, AT4G09445, ACD2, PLP5, AT4G37220, AT4G37235, AT4G37240, AT4G09485, AT4G37380, AT4G37510, AT4G09515, ACA2, XTH7, AT4G37850, PCK1, AT4G38660, GRP2, AT4G09755, AT4G38810, AT4G38932, AT4G38940,
AT4G38950, BBX19, AT4G39040, AT4G39150, AT4G39160, AT4G39195, AT4G39360, AT4G09855, AT4G39530, SK2, AT4G39630, AGT2, AT4G39700, AT4G09915, AT4G39970, DHS1, AT4G40065, AT4G40070, AT5G00735, AT5G01300, LHCB4.1, LECRKA4.3, AT5G01570, AT5G01720, AT5G01732,
AT5G01760, AT5G01880, AT5G01881, MIR2111b, PRA1.A1, AT5G02090, UNE18, AT5G02170, AT5G02230, MT2B, AT5G02430, Hsp70-2, HSC70-1, AT5G02570, AT5G02580, AT5G02650, GSTL1, GSTL3, AT5G02860, AT5G03330, ATB' ALPHA, AT5G03495, AT5G03510, RAB8C, MIR822,
AT5G03560, IREG2, AT5G03610, AT5G04000, AT5G04030, SDP1, AT5G04090, AT5G04270, AtRZ-1c, ZAT6, AT5G00955, NAMT1, AT5G04500, AT5G00995, CAT6, AT5G04885, AT5G04920, AT5G05200, AT5G05210, AT5G05220, AT5G05250, AT5G01045, CHIL, AT5G05330, AT5G05430,
AT5G05435, PIRL1, UGT76C2, GPAT7, AT5G06220, TBL9, emb2735, AT5G01255, NHL3, AT5G06370, AT5G06380, AT5G06440, LEA4-5, AT5G06930, ATS3, BAG3, XBAT33, AT5G07330, AT5G01415, PEI1, AT5G07620, GUS2, TOM5, AT5G08050, AT5G08240,
AGAL2, FTRA2, AT5G08505, AT5G08510, AT5G01615, AT5G09225, SRT2, EXL4, AT5G09670, ACT7, FLC, MIPS3, AT5G10190, AGP4, AT5G10435, U6.11p, AT5G11730, NDL2, AT5G12930, SAG29, AT5G13210, AT5G13240, AT5G13360, AT5G13370, GUN5,
PDAT, AT5G13880, MIR848, TT4, KNU, IMD1, AT5G14210, AT5G14290, CXE16, AT5G14500, DRM2, AT5G02265, SK13, AO, FDH, AT5G14880, BNQ2, TDP1, AT5G15175, AT5G15180, CASP5, AT5G15420, AT5G15430, CLPB3, AT5G15500,
AT5G15510, AT5G15690, COL1, AT5G15853, TBL19, AT5G15910, KIN2, AT5G16010, AT5G16090, AT5G16200, AT5G16210, AT5G16360, AAE5, AT5G16375, AT5G16460, AT5G16470, PFA-DSP5, AT5G16500, AT5G16550, TOZ, ITPK1, AT5G16810, HSF3, RVE1, AT5G17305,
RGL3, AT5G17500, AT5G02775, AT5G02785, CAX7, AT5G18037, AT5G18040, AT5G18340, AT5G18450, AT5G18460, AT5G18910, AT5G18920, IPT5, AT5G19110, AT5G19120, AT5G03075, AT5G19340, STT3A, AT5G19850, AT5G19875, AT5G19900, AT5G20050, NUDX19, AT5G20120, AT5G03115,
PI, DIN10, SUS1, AT5G21940, AT5G21970, TPR7, NAC089, AT5G22550, ADT5, AT5G22680, AT5G22690, AT5G22788, RER1, AAE17, AT5G23280, AT5G23460, AT5G23470, AT5G23610, AT5G03635, AT5G23680, AT5G23690, AT5G23850, AT5G24000, SLAH3, AT5G03685,
AT5G24080, AT5G24215, SOS3, AT5G24355, IRE1-1, BGLU31, AT5G03785, AT5G24610, AT5G24690, AT5G24760, AT5G24810, AT5G24820, CRY3, AT5G03915, CYP71B11, AT5G03945, AT5G25240, AT5G25280, AT5G25360, RD22, AT5G26010, AT5G26200, AL4, AT5G04205, AT5G04215,
SK 11, IREG3, SYP41, AT5G26990, AGL101, GID1C, CNI1, AT5G27430, AT5G04435, AT5G27730, TOPP8, AT5G04785, AT5G28620, AN3, AT5G28830, XGD1, OS9, AT5G35450, AT5G35870, AT5G37070, GORK, AT5G37540, AT5G37790, AT5G38200, AT5G38210,
AT5G05785, AGL77, AT5G38780, AT5G39090, AT5G39530, AT5G39535, AT5G39560, AT5G39570, SWEET8, AT5G06035, AT5G40470, AT5G40645, SDH2-2, AT5G40660, AT5G40670, AUG6, SYN2, AT5G06085, AT5G41100, BEL1, AT5G41620, RPN12b, CML37, AT5G42570, AOS,
DFR, IPK1, U2AF35B, AT5G42825, COR27, UBC18, AT5G43020, AT5G43100, AT5G43400, AT5G43401, AT5G43770, APS4, AT5G43830, HSFA6A, AT5G43870, AT5G44040, AT5G44050, AT5G06595, AT5G06615, AT5G44590, NPR3, AT5G45310, CYP707A3, AT5G45350, AT5G45630,
AT5G45790, CIPK19, CIPK20, AT5G45840, AT5G46040, U6.29, WRKY8, KCO2, ABCB7, AT5G46870, AT5G46873, AT5G46874, AT5G46900, GATA27, AT5G47190, RAB1A, AT5G47210, ERF2, AT5G47550, TDT, AT5G47610, GAUT4, MIR5665, AT5G07095, AT5G48412,
AT5G48500, HCT, AT5G49100, AT5G49110, AT5G49120, AT5G49280, AT5G49525, AT5G49690, AT5G49700, AT5G49900, cpHsc70-2, AT5G50000, AT5G50230, PIMT2, AT5G50335, AT5G50360, AT5G50361, HVA22E, AT5G07705, ERD1, AT5G51160, KEA5, NEET, AT5G07785, AT5G51740,
AHG1, PGM, AGL71, AT5G51880, MIR4245, AT5G52070, MYB19, LTI78, AT5G52420, AT5G52430, AT5G52790, MIR870, AT5G52800, AT5G52950, AT5G52960, AT5G53140, AT5G07955, AT5G53220, AT5G53270, PDV1, UBC10, AT5G53310, AT5G53490, AT5G53540, AT5G53710,
AT5G53720, AT5G53780, AT5G08065, AT5G08085, TAT7, AT5G53990, U3D, HGO, AT5G54165, MYB49, AT5G54240, ATM2, AT5G08205, PBP1, AT5G08215, AT5G54585, ATK3, TSB1, AT5G54860, PDC2, AT5G54970, AT5G55070, MAPKKK15, AT5G55180, AT5G55670,
CRR21, AT5G55770, MIR156h, AT5G55840, AT5G08385, AT5G56100, UBC30, AT5G08435, WIP2, AT5G56350, Cpn60beta3, AT5G08575, PUM12, AT5G08585, AGP14, AT5G56990, ckl12, AT5G57345, HA3, AT5G57565, COL5, AT5G08775, P1R1, TET15, AT5G57815,
AT5G57960, AT5G57970, TIL, AT5G58150, AT5G58160, AT5G08830, NET4A, WNK4, SIP1, PLC1, AT5G58784, AT5G58787, AT5G59080, AT5G59210, HAI1, AT5G08895, UXS3, LTP4, LTP3, AT5G59330, AT5G59490, AT5G59500, AT5G59790, AT5G59900, HTB4,
AT5G59930, PRR3, PUM18, AT5G60270, AT5G60400, AT5G60580, AT5G08960, AT5G60630, AT5G08965, ABCF1, AT5G08975, AT5G61370, TOC1, RPE, AT5G61510, AT5G09020, AT5G61670, CNX1, IQD23, BAG7, GSTU9, HVA22B, EB1B, AtVEX1, AT5G62860,
HCA2, AT5G09095, emb1692, NPX1, AT5G63340, AT5G63490, AT5G63500, GAMMA CAL1, AT5G63620, AT5G63680, UVR8, AT5G64100, AGP1, AT5G64320, AT5G09200, AT5G09205, IDL2, AT5G64710, WRKY51, PROPEP3, AT5G64910, MAF3, MAF5, ACX2, AT5G65120,
TPPJ, AT5G65260, RABA4a, AT5G65300, AT5G09335, GRF8, AT5G65440, AT5G09405, GTE7, WAVH2, PCK2, AT5G65840, AT5G65850, ACR1, CHY1, AT5G65950, AT5G65990, SHI, RAB18, PLP3b, AT5G09635, HB53, AT5G66780, AT5G66800, SNRK2.3,
AT5G66910, AT5G67140, EPS1, AT5G67170, AT5G09825, SKIP2, CYCD3;2, NRAMP4, AT5G67340, ARA12, RHS19, NPY3, ZF1, AT5G67455

Transcription factor: ABF1 (abscisic acid responsive element-binding factor 1)
